ZFP14 (ZFP14 zinc finger protein)
Homo sapiens, ChEA3 tissue library, adipose

Content: genes co-expressed with the factor in samples of this tissue

Co-expressed genes (300):
ZNF431, TRMT10B, ZSCAN30, ODF2L, SPEF2, CEP126, ZNF347, TCEANC2, ABCC9, CEP112, ZNF789, ZMYM6, FAM47E, SCAI, N4BP2L2, CASP10, GABPB2, ZNF280D, CCDC186, ZNF677, KANSL1L, ZNF519, CAPS2, EFHC1, CFLAR,
MDM4, ZNF780B, SENP7, ZNF7, CWF19L2, OGA, PCM1, DGKE, THUMPD1, NSD3, CYP4V2, UBN2, TYW5, ITSN2, ZNF587, ZNF791, FAM117B, PTGR2, RBM25, NKTR, SMAD2, CCDC158, ZNF33A, ZDHHC21, FIGN,
ELK4, DZANK1, SMARCA2, CEP95, ALPK1, ZNF621, MPHOSPH8, TAF8, YPEL1, SSBP2, CYB5R4, EPB41L4A, ARID4A, CCDC125, NSRP1, KRIT1, NCBP3, SECISBP2, ANGEL2, NR2C2, TFDP2, TACC1, XRN1, HYKK, NUP107,
GOLGB1, ZNF493, GPR155, CD2AP, CLASP2, ZNF585B, ZNF292, SLK, RBM28, SOX5, ATF7IP2, KLHDC1, SGK3, ZC3H14, ZNF875, MYSM1, KLHL3, USP48, ZKSCAN3, RBM26, SCAF11, AFF1, TMEM106B, ZNF667, SYNRG,
MRTFB, CEP135, MYO5C, ZNF558, CCDC66, ITSN1, ZNF470, SLC15A2, PUS10, EYS, PER3, RNPC3, SLC25A30, PREX2, NHSL2, DMTF1, CTD-2245F17.3, FGF13, RNF115, GOLGA4, NRDE2, WDR17, DDX17, MAPKAPK5, SP1,
ABI2, MBTD1, DICER1, KLF3, PNISR, PHACTR4, PHF3, FRA10AC1, THAP6, UACA, TENM1, CMSS1, WDPCP, SLC35A3, CYB5R5, NRIP2, ZKSCAN8, RABGAP1L, GOLGA8R, SENP6, DNAL1, MLLT10, SCAPER, MAP7D3, AKAP11,
CATSPER2, ZNF620, SLFN12L, ZNF549, SEC24B, PHC3, SCAND2P, INTU, ICE2, ZC3H11A, ZNF675, USF3, KLF8, ATF7IP, TPR, AGO3, ARHGAP21, FOXJ3, ZNF225, SH3D19, GTPBP10, ZNF439, ZNF264, PABIR3, PLEKHA5,
CNTRL, PPIP5K2, MPV17L, CCDC30, CREBRF, ZNF665, DMAC2L, FAM241A, SACK1F, KDM7A, REL, ZNF737, CFAP69, ZNF136, ACSM2B, ZNF326, CRYZL1, GAB1, RPAIN, SEPTIN7P2, CCDC191, ZNF440, PLCB1, OLA1P3, ZNF396,
TENT2, CDC73, EFCAB14, ZNF655, RSF1, GFOD2, ANKRD36B, LYST, ZNF224, MCM9, DIAPH2, KLRD1, AKR1B15, GALR1, KLHL24, POGZ, ZNF780A, MOB3B, BAZ2B, ARHGEF9, ZNF704, FMO5, AK9, HRH4, STARD9,
CNTNAP3B, HELB, PPIG, ZNF160, DDX46, USP13, TMC7, NCOA1, MSS51, DENND2C, TUT4, COBLL1, ZNF765, APBB2, ZNF714, PEX1, ZNF662, EP400P1, DRC8, ATXN3, ST8SIA5, EPB41L2, PCBD2, PCF11, CAST,
TMEM192, PIAS1, ZNF708, TASOR, DNM3, FBXL20, IFT54, PPP1R9A, LRRC57, ZBTB44, C12orf76, ATG14, ZNF736, MARF1, KLHL6, SIDT1, NPHP3, CCL28, PARP15, ZNF554, PRRG4, RMND5A, SHROOM4, ZNF670-ZNF695, EBF1,
NPAT, SREK1, UNC80, WFDC1, RSRC2, DSC2, FAM228B, TJP1, C17orf75, PPM1K, ALG11, ZNF507, SDR42E1, ARHGEF6, B4GALNT2, KTN1, BRWD3, FAM13A, SESTD1, RBMS3, PCMTD1, TMEM116, WHAMMP2, ARHGAP29, PTK2
